Phenotype: premature mitotic chromosome condensation
Species: Schizosaccharomyces pombe
Database: PomBase single-locus phenotype annotations
Description: A cellular process phenotype observed in the vegetative growth phase of the life cycle in which mitotic chromosome condensation begins earlier than normal.
Identifier: FYPO:0007566
Synonyms: advanced mitotic chromosome condensation; premature mitotic chromosome condensation during vegetative growth
Parent terms: is a abnormal mitotic chromosome condensation

Genes whose perturbation gives this phenotype (1):
- cnd2 (condensin complex non-SMC subunit Cnd2): cnd2-1 (amino_acid_mutation, Not assayed or wild type, microscopy) PMID:12000964
